Organism: Mus musculus
Source: Gene Ontology annotations
Aspect: biological process
Evidence codes: IMP mutant phenotype; ISO sequence orthology

Genes annotated directly (2):
- Gja5 (gap junction protein, alpha 5): acts upstream of or within, IMP PMID:17255527
- Kcnn4 (potassium intermediate/small conductance calcium-activated channel, subfamily N, member 4): involved in, ISO

Further genes annotated to more specific terms (4):
- F2rl1 (F2R like trypsin receptor 1)
- F2r (coagulation factor II thrombin receptor)
- Or51e2 (olfactory receptor family 51 subfamily E member 2)
- Pde1c (phosphodiesterase 1C)

GO term: regulation of renin secretion into blood stream
Any process that modulates the frequency, rate or extent of renin secretion into blood stream.
Identifier: GO:1900133
Synonyms: regulation of renin release into blood stream
Parent terms: is a regulation of systemic arterial blood pressure; is a regulation of endocrine process; is a regulation of protein secretion; is a regulation of renal system process
Regulates: regulates renin secretion into blood stream
Child terms with annotated genes: negative regulation of renin secretion into blood stream (2); positive regulation of renin secretion into blood stream (2)
